Organism: Macaca mulatta
Source: Gene Ontology annotations
Aspect: biological process
Evidence codes: IBA biological aspect of ancestor; IEA electronic annotation

Genes annotated directly (3):
- SOCS1 (suppressor of cytokine signaling 1): involved in, IBA; IEA
- SOCS3 (suppressor of cytokine signaling 3): involved in, IBA; IEA
- PIAS1 (protein inhibitor of activated STAT 1): involved in, IBA; IEA

Genes annotated directly: involved in, IEA (9):
- ADIPOR1 (adiponectin receptor 1)
- BCL3 (BCL3 transcription coactivator)
- GBP7 (guanylate binding protein 7)
- HGS (hepatocyte growth factor-regulated tyrosine kinase substrate)
- LEPROT (leptin receptor overlapping transcript)
- NF2 (NF2, moesin-ezrin-radixin like (MERLIN) tumor suppressor)
- PTPRC (protein tyrosine phosphatase receptor type C)
- SH2B3 (SH2B adaptor protein 3)
- VHL (von Hippel-Lindau tumor suppressor)

Genes annotated directly: involved in, IBA (5):
- CISH (cytokine inducible SH2 containing protein)
- PIAS2 (protein inhibitor of activated STAT 2)
- PIAS4 (protein inhibitor of activated STAT 4)
- PTPN2 (protein tyrosine phosphatase non-receptor type 2)
- SOCS2 (suppressor of cytokine signaling 2)

GO term: negative regulation of receptor signaling pathway via JAK-STAT
Any process that stops, prevents, or reduces the frequency, rate or extent of a receptor signaling pathway via JAK-STAT.
Identifier: GO:0046426
Synonyms: down regulation of JAK-STAT cascade; down-regulation of JAK-STAT cascade; downregulation of JAK-STAT cascade
Parent terms: is a regulation of receptor signaling pathway via JAK-STAT; is a negative regulation of receptor signaling pathway via STAT
Regulates: negatively regulates cell surface receptor signaling pathway via JAK-STAT
